Organism: Homo sapiens
Source: Harmonizome dataset GeneRIF Biological Term Annotations
Set type: biological term
Association: gene-biological term associations from literature-supported statements describing functions of genes
Measurement: association by literature curation

Genes (1386):
ABCA1 ABCA7 ABCB1 ABCB11 ABCB4 ABCC6 ABCC8 ABCE1 ABCG2 ABCG5 ABCG8 ABLIM1 ACACB ACAD9 ACADSB ACAN ACBD3 ACE ACKR1 ACP1 ACTN3 ACVRL1 ADA ADAM29 ADAMTS13
ADARB1 ADCY8 ADD1 ADH1B ADH1C ADH5 ADIPOQ ADIPOR1 ADM ADORA1 ADRA2A ADRA2B ADRB2 AFP AGER AGT AGTR1 AHNAK AHR AICDA AIM2 AIP AIRE AKAP13 AKR1B15
AKR1C3 AKT1 ALCAM ALDH1A1 ALDH2 ALK ALOX15 AMACR AMFR AMH AMY1A AMY1B AMY1C ANG ANGPT1 ANGPT2 ANK3 ANKK1 ANKRD30A ANO2 ANO9 ANXA1 ANXA11 ANXA2 ANXA4
APC APEX1 APEX2 APLN APOA1 APOA2 APOA5 APOB APOBEC3A APOBEC3C APOBEC3G APOBEC3H APOBR APOD APOE APOH APOL1 APP AQP2 AQP4 AQP5 AR ARAF ARC AREG
ARHGAP29 ARID1A ARMS2 ARRB2 AS3MT ASIP ASPM ATF2 ATG7 ATM ATP13A2 ATP1B2 ATP5F1B ATXN1 ATXN2 ATXN3 ATXN7L3 AURKA AXIN2 B2M B3GAT1 BACH2 BAK1 BANK1 BARD1
BAX BBC3 BCAR4 BCL11A BCL2 BCL2L11 BCL6 BDNF BECN1 BET1L BGN BHLHA15 BID BIRC5 BLK BMP2 BMP4 BMP6 BMP7 BMPR2 BRAF BRCA1 BRCA2 BRIP1 BST2
BTAF1 BTNL2 BTRC BUB1B C1QC C2 C3 C4B C4BPA C5AR1 C7 C9orf72 CA2 CA9 CAB39L CACNA1C CADM1 CALB1 CALB2 CALCA CAMTA1 CAPG CASP14 CASP3 CASP8
CASR CAV1 CBR4 CBS CCL11 CCL14 CCL16 CCL17 CCL2 CCL3 CCL4 CCL5 CCN2 CCND1 CCR1 CCR2 CCR3 CCR5 CD14 CD151 CD163 CD180 CD1B CD1C CD1D
CD24 CD320 CD34 CD37 CD3E CD4 CD40 CD40LG CD44 CD59 CD79B CD80 CD81 CD83 CDC73 CDH1 CDH13 CDH2 CDH5 CDK1 CDK4 CDK6 CDKAL1 CDKL3 CDKN1A
CDKN1B CDKN2A CDKN2B CDSN CDX2 CEACAM5 CEBPB CENPA CEP152 CEP55 CERS2 CETP CFB CFH CFLAR CFP CFTR CHD5 CHD7 CHD8 CHEK2 CHGA CHKB CHM CHRNA7
CHUK CIITA CIZ1 CKLF CKM CLDN1 CLDN3 CLDN5 CLDN7 CLN3 CLU CMA1 CNOT8 CNR1 CNTNAP2 COA6 COL1A1 COMP COMT CORO1C CPT1A CPT1B CR1 CR2 CREB1
CRHR1 CRISP3 CRP CRYAB CRYBB1 CSF3 CSNK1D CSNK2A1 CST3 CST6 CTAG1B CTCF CTDSP1 CTLA4 CTNNA1 CTNNB1 CTNND2 CTSB CTSG CTSH CTSK CTSL CTTN CUL5 CX3CR1
CXCL11 CXCL12 CXCL13 CXCL8 CXCL9 CXCR4 CYP11A1 CYP19A1 CYP1A1 CYP1B1 CYP24A1 CYP26A1 CYP2A6 CYP2B6 CYP2C19 CYP2C8 CYP2C9 CYP2R1 CYP3A4 CYP3A5 CYP46A1 CYP7B1 DAPK1 DAXX DAZ1
DAZL DBF4 DCDC2 DCT DDC DDR1 DDX11 DEFB104A DEFB104B DEFB106A DEFB4A DES DGKH DIABLO DICER1 DISC1 DKK2 DLC1 DLGAP5 DLL4 DLST DMBT1 DMD DNAJB4 DNAJC7
DNMT3A DPP4 DPT DPYD DRD2 DRD4 DSG1 DSG2 DTNBP1 DUSP6 DYRK3 DYSF E2F1 E2F3 EARS2 EBP ECD EDA EDAR EDN1 EDNRA EFEMP1 EFEMP2 EFNA5 EGF
EGFLAM EGFR EGLN1 EGLN2 EGR1 EHD1 EIF5A ELAC2 ELN EMILIN1 EMP3 EN1 ENG ENPP2 EPCAM EPO ERAP1 ERAP2 ERBB2 ERBB3 ERBB4 ERCC1 ERCC2 ERG ESM1
ESR1 ESR2 ESRRG ETS2 EVPL EWSR1 EZH2 EZR F10 F2 F2R F2RL1 F5 F7 F8 F9 FABP1 FABP3 FABP4 FADD FADS1 FADS2 FAM167A FAM168A FAM53B
FAP FAS FASLG FASN FBLN5 FBN1 FBP2 FBXO11 FCGR2B FCGRT FCN2 FCN3 FEZ1 FGA FGB FGF10 FGF2 FGF21 FGF23 FGFR1 FGFR2 FGFR3 FGFR4 FGG FHIT
FKBP5 FLG FLI1 FLNC FLT1 FLT3 FLT4 FMR1 FOLH1 FOS FOXC1 FOXF1 FOXL2 FOXM1 FOXP1 FOXP2 FOXP3 FRZB FSCN1 FSHR FTMT FTO FUT2 FUT3 FUT4
FUT8 FXN FZD10 GAB1 GABRG2 GAK GALNT3 GAP43 GATA3 GBA1 GC GCGR GDF15 GDF5 GFAP GFRA1 GGT1 GH1 GHR GHRHR GHRL GIT1 GJA5 GJB2 GLI1
GLRX2 GM2A GNAS GNB1 GOLGA3 GPBAR1 GPNMB GPR68 GPT GPX3 GPX4 GRAP2 GRB2 GRIK4 GRK2 GRN GRP GSDME GSK3B GSTM1 GSTP1 GSTT1 GSTZ1 HAMP HAS1
HAVCR2 HBA1 HBB HBG2 HCFC1 HCN4 HDAC1 HDAC2 HDAC3 HELLS HERC5 HFE HGF HIF1A HIP1 HIPK2 HLA-A HLA-B HLA-C HLA-DPB1 HLA-DQA1 HLA-DQB1 HLA-DRB1 HLA-DRB3 HLA-DRB4
HLA-E HLA-F HLA-G HLCS HMGA2 HMGB1 HMGCR HMOX1 HNF1A HNF4A HNRNPL HOXC13 HP HPRT1 HPSE HPX HRAS HSD17B7 HSD17B8 HSF1 HSP90AA1 HSPA1A HSPA1L HSPA4 HSPA5
HSPD1 HTR1B HTR2A HTR2C HTRA1 HTRA2 HYAL1 IBD5 ICAM1 IDE IDH1 IDH2 IDO1 IFI16 IFNA1 IFNA8 IFNAR1 IFNAR2 IFNB1 IFNG IFNGR1 IFNL1 IFNL3 IFT74 IGBP1
IGF1 IGF1R IGF2BP2 IGF2BP3 IGFBP1 IGFBP2 IGFBP3 IGFBP5 IKBKG IKZF1 IKZF3 IL10 IL10RB IL12A IL12B IL12RB1 IL13 IL13RA1 IL15RA IL17A IL17F IL18 IL1A IL1B IL1RN
IL2 IL21 IL23A IL23R IL2RA IL32 IL33R IL36R IL37 IL3RA IL4 IL4I1 IL4R IL5 IL6 IL6R IL7 IL7R IL9 ILK INHA INS INSR IRAK1 IRAK4
IRF3 IRF5 IRF6 ITGA4 ITGA6 ITGAM ITGB1 ITGB4 ITPA JAM3 JUN JUP KAT7 KATNAL2 KATNIP KCNB1 KCNH2 KCNJ11 KCNJ2 KCNN2 KCNQ1 KCNQ3 KCNQ4 KDM4C KDM5A
KDR KHSRP KIAA0319 KIF18A KIF2C KIR2DL4 KIR2DS2 KISS1 KIT KLC1 KLF2 KLK1 KLK10 KLK11 KLK13 KLK14 KLK2 KLK3 KLK5 KLK6 KLK7 KLK8 KMT2A KNL1 KPNA2
KRAS KRT17 KRT19 KRT20 KRT7 KRT8 KRT9 L1CAM LAMC2 LAPTM4B LCE2B LCN2 LCP2 LCT LDHA LDLR LEF1 LEP LEPR LGALS1 LGALS3 LHCGR LILRB2 LIPC LIPG
LMO1 LMOD2 LORICRIN LOXL1 LPA LPAL2 LPCAT2 LPL LRIG1 LRRK2 LRSAM1 LTA LTA4H LTB LTBP1 LUM LY6D LYRM4 MAFB MAGEA4 MAOA MAOB MAP1LC3A MAP2 MAP2K4
MAPK1 MAPK14 MAPK3 MAPK7 MAPK8 MAPT MARK4 MASP1 MASP2 MBL2 MC1R MC2R MC3R MC4R MCAM MCL1 MCPH1 MDM2 MDM4 MECP2 MEFV MELTF MERTK MET MGMT
MICA MICAL1 MICB MIF MIR100 MIR10A MIR122 MIR126 MIR130A MIR146A MIR155 MIR17 MIR193B MIR20A MIR21 MIR210 MIR22 MIR223 MIR29A MIR326 MIR328 MIR9-1 MKI67 MLANA MLH1
MME MMP1 MMP10 MMP11 MMP13 MMP14 MMP2 MMP3 MMP7 MMP9 MPL MPO MRE11 MRPL4 MS4A1 MSH2 MSH3 MSH6 MSLN MSMB MSRB1 MSRB2 MST1 MST1R MSTN
MSX1 MT-TI MTCH1 MTDH MTHFD1L MTHFR MTM1 MTNR1B MTOR MTRNR2L1 MTRNR2L10 MTRNR2L2 MTRNR2L3 MTRNR2L4 MTRNR2L5 MTRNR2L6 MTRNR2L7 MTRNR2L8 MTRNR2L9 MUC1 MUC15 MUC16 MUC2 MUC4 MUC6
MUCL1 MUM1 MX1 MYBBP1A MYC MYCN MYH2 MYH9 MYOC MYT1L NABP2 NAMPT NANOG NAPSA NAT1 NAT2 NBEA NCAM1 NCOA1 NCOA3 NCOA6 NDEL1 NDP NDUFS1 NEGR1
NES NEUROG3 NEWENTRY NFE2L2 NFIC NFKB1 NFKBIL1 NFKBIZ NIPBL NISCH NKX2-1 NKX2-5 NLRP2 NLRP3 NME1 NME2 NNMT NOD1 NOD2 NOG NOS1AP NOS2 NOS3 NOTCH1 NOTCH2
NOTCH3 NOTCH4 NPC1 NPHS2 NPM1 NPPB NPR2 NPSR1 NPY NQO1 NR0B1 NR1I2 NR2E1 NR2F2 NR3C1 NR5A1 NRCAM NRG1 NRGN NRP2 NRXN1 NSF NTRK1 NTRK3 NUCB2
NUCLEOLIN NUPR1 OCA2 OLIG2 OLR1 OPCML OPRM1 OPTC OPTN ORAI1 ORAI3 OSM OSMR OXTR P2RX2 P2RX7 P2RY11 PADI2 PADI3 PADI4 PAFAH1B1 PAFAH2 PAK1 PALB2 PAM
PAPPA PARK7 PARP1 PARP2 PAX3 PAX5 PAX9 PAXIP1 PCA3 PCDHGC3 PCNA PCSK7 PDCD6IP PDCL PDCL3 PDE4B PDE4D PDE6B PDGFRA PDGFRB PDHA1 PDIA2 PDPN PDYN PGF
PGR PHF6 PHLPP1 PI4KA PIAS1 PICALM PIK3C2B PIK3CA PIK3CG PIN1 PINK1 PITX3 PKD1L2 PKD1L3 PKNOX2 PKP3 PLA2G7 PLAAT4 PLAT PLAU PLAUR PLCE1 PLXND1 PML PMP22
PNOC PNPLA2 PNPLA3 POLB POLE POLR1B PON1 POT1 POU5F1 PPARA PPARD PPARG PPARGC1A PPP1R12A PRDX3 PRDX4 PREP PRF1 PRG2 PRIMA1 PRKCA PRKCB PRKN PRKRA PRL
PRNP PROC PROCR PROM1 PROP1 PRORP PSEN1 PSEN2 PSG5 PSMB8 PSMB9 PSORS1C1 PTBP1 PTEN PTGDR2 PTGIR PTGS1 PTGS2 PTH PTK2 PTN PTP4A3 PTPN2 PTPN22 PTPRC
PTPRN PTTG1 PTX3 RAB8A RABGEF1 RAC1 RAD9A RAF1 RALBP1 RANBP2 RARB RASGRP1 RASSF1 RB1 RBL2 RBP4 RELA REN RET RETN RETREG1 RFXANK RGS5 RGS7 RGS9
RHCE RHD RHO RHOC RICTOR RIGI RIPK2 RIPOR2 RMDN3 RNASE3 RNF11 RNLS RP1 RPS27 RPTOR RSAD2 RTN4R RTP3 RUNX1 RUNX3 S100A10 S100A13 S100A14 S100A2 S100A4
S100A6 S100A9 S100B S1PR1 SAA1 SATB1 SCAMP2 SCD SCGB1A1 SCML1 SCN5A SCRIB SDC1 SELL SELPLG SEMA3A SEMA3D SEMA3F SEMA6A SENP6 SERPINA5 SERPINE1 SERPINF1 SFRP1 SGK1
SH2B1 SH2B3 SHBG SHC1 SHH SHOX SIGIRR SIRT2 SKP2 SLC11A1 SLC15A1 SLC15A4 SLC16A10 SLC1A1 SLC22A1 SLC22A3 SLC22A4 SLC28A1 SLC2A1 SLC2A9 SLC38A1 SLC38A2 SLC40A1 SLC45A2 SLC5A5
SLC6A3 SLC6A4 SLCO1C1 SMAD2 SMAD4 SMN1 SMO SNAI1 SNAI2 SNAP25 SNCA SNCG SNRNP200 SNRPE SOAT1 SOAT2 SOCS3 SOD1 SOD2 SON SOST SOX10 SOX2 SOX9 SP1
SP3 SPINK1 SPN SPP1 SPPL3 SPR SPRY2 SPRY4 SQSTM1 SRD5A2 SREBF1 SREBF2 SRGN SRPRB SRRM2 SRSF1 SSTR1 SSTR2 SSTR3 SSTR5 ST14 ST2 STARD4 STAT1 STAT3
STAT4 STAT5B STK17B STS STYK1 SULF1 SULF2 SUMO1 SYK TAC1 TACR1 TAGAP TAGLN TALDO1 TAP1 TAP2 TAPBP TARBP2 TARDBP TAS1R2 TAS1R3 TBX1 TCEA3 TCF7L2 TCP1
TEK TFAM TFAP2A TFE3 TFPI TFRC TGFA TGFB1 TGFBR1 TGFBR2 TGM2 TH THEM5 THRB THSD1 TIAM1 TIE1 TIMP1 TIRAP TLR2 TLR3 TLR4 TLR5 TLR6 TLR7
TLR9 TMEM106B TMEM107 TMEM18 TMPRSS2 TMPRSS4 TMSB10 TMSB4X TNC TNF TNFAIP3 TNFRSF10B TNFRSF11B TNFRSF19 TNFRSF1A TNFRSF1B TNFRSF9 TNFSF10 TNFSF15 TNFSF18 TNFSF4 TNIP1 TNIP2 TNIP3 TNNC1
TNNI1 TNNI3 TNNT2 TOLLIP TOP1 TOP2A TOR1A TP53 TP63 TP73 TPCN2 TPH1 TPM2 TPMT TPSAB1 TPSB2 TRA TRAF5 TRAPPC3 TRB TREM2 TREX1 TRMT2A TRPA1 TRPC3
TRPC5 TRPM4 TRPS1 TRPV6 TSG101 TSHR TSPO TSPY1 TTF1 TTN TTR TUBB3 TUBB4A TWIST1 TYMS TYRP1 UBA1 UBA6 UBE2I UCHL1 UCP1 UCP2 UFD1 UGT1A1 UGT2B15
ULBP2 UMPS UPK3A UQCC1 UQCC2 UQCR10 UROD USP2 USP46 UTF1 UTP3 UTRN VASH1 VCAN VCP VDR VEGFA VEGFC VHL VIL1 VIM VIP VKORC1 VTN VWF
WAS WDR17 WDR35 WDR77 WDR83 WFDC2 WFS1 WNK3 WNK4 WNT10A WNT3A WNT4 WNT5A WRN WSB1 WT1 WWC1 WWOX XBP1 XIAP XIRP1 XPO1 XRCC1 XRCC3 YBX1
YWHAG ZAP70 ZBTB16 ZBTB7A ZCWPW1 ZEB1 ZFHX3 ZFPM2 ZIC2 ZNF699 ZNRD2

Set: strong
